QIK/SIK2
Homo sapiens, PTMsigDB

Category: kinase substrate sites curated by PhosphoSitePlus

Substrates and sites (7):
- MYLK (myosin light chain kinase): S343
- CEP250 (centrosomal protein 250): S2392; S2394
- HDAC5 (histone deacetylase 5): S259
- CDK5R1 (cyclin dependent kinase 5 regulatory subunit 1): S91
- SIK2 (salt inducible kinase 2): S90; S343; S358
- LRP6 (LDL receptor related protein 6): S1490; S1420
- PIK3R1 (phosphoinositide-3-kinase regulatory subunit 1): S154; S541
